Organism: Homo sapiens
Source: Enrichr library PFOCR Pathways 2023
Set type: genes read from a pathway figure of a published paper
Resource: https://pfocr.wikipathways.org/

Genes (18):
- CPO (carboxypeptidase O)
- TLR2 (toll like receptor 2)
- LBP (lipopolysaccharide binding protein)
- IRAK4 (interleukin 1 receptor associated kinase 4)
- TOLLIP (toll interacting protein)
- CD40 (CD40 molecule)
- FADD (Fas associated via death domain)
- TLR6 (toll like receptor 6)
- TLR3 (toll like receptor 3)
- IRF3 (interferon regulatory factor 3)
- TIRAP (TIR domain containing adaptor protein)
- TRAF3 (TNF receptor associated factor 3)
- TLR9 (toll like receptor 9)
- TAB2 (TGF-beta activated kinase 1 (MAP3K7) binding protein 2)
- TRAF6 (TNF receptor associated factor 6)
- TLR4 (toll like receptor 4)
- CD14 (CD14 molecule)
- TBK1 (TANK binding kinase 1)

Gene set: PMC5869528 F9
Study: PMC5869528
